Organism: Homo sapiens
Source: Harmonizome dataset GO Biological Process Annotations 2025
Set type: biological process
Association: gene-biological process associations from curated gene annotations
Measurement: association by literature curation

Genes (309):
RAB26, GCC2, RAMP1, RAB5B, STX6, SNX1, VAMP5, ARL4A, TLK1, COPG2, LMTK2, ZDHHC17, SCAMP4, VIPAS39, LRP1B, CTTN, CLTC, TMED9, FGG, STEAP3, CTSA, STX11, PPY, TRIM23, RAB6C,
GPIHBP1, VPS26C, NSF, TMED3, VMP1, PRICKLE1, CEP290, STX7, C1D, SNX18, HSPA9, CHMP2B, TMED5, STX2, MCOLN1, TMED6, GGA1, AP3B1, RAB5C, ARL6, ARHGAP1, PRKCB, RAMP3, PPARG, UNC119,
TFRC, RAB23, CTAGE6, CTAGE8, RABL2B, RAB10, IFT27, AP3D1, PDCD6, ABCA1, RAB1B, ARF3, TXNIP, STX8, PPT1, RD3, TIMM21, TVP23B, RAB3GAP2, LAPTM5, VLDLR, LRSAM1, ARFGAP3, RAB11FIP3, ARF6,
RAB17, CANX, ARL5B, RAB22A, ARRDC2, MTTP, SCFD1, CLSTN3, RAB20, STX1A, SAR1B, ASAP1, ARFIP1, ARFIP2, MYO6, RAB11A, CTAGE15, ARF4, DNM2, SEC13, TIMM17B, TARP, AMN, TIMM17A, HERC2,
GNAS, TMED1, PREPL, COPZ2, RAB1A, WDR11, STX10, ARF1, LMAN2L, OLFM2, COPB2, MACF1, GOLPH3L, ZNF395, RAB5A, SPTBN1, BBS1, TMEM167A, GRPEL2, SNX13, DNAJC15, RCN3, SNX4, STX1B, SNX33,
KIF13A, RAB35, NEURL3, RIC1, SNX31, RAB31, OPTN, ARFRP1, SAR1A, AFM, MIA3, SNX30, SCG2, SNX7, RAB24, DNAJC19, ROMO1, ZG16, ARL4C, RAB21, NAPB, WLS, SCFD2, HDAC6, AP2A1,
STX3, GOLGA7, TFR2, ACD, TANGO2, APOE, STX16, IFT22, STXBP1, RAB38, ASPSCR1, NDC1, TIMM23, LRP2, ARL11, ARCN1, ANK3, NPM1, NECAB3, RAB19, REP15, KIF3B, EIF2D, BLZF1, VPS45,
ARL14, ARL5A, UNC93B1, ARL17B, VPS33B, SIL1, ARRDC5, CHMP2A, TOM1, STXBP3, UNC119B, TIMM50, RAB18, STXBP2, RNF103-CHMP3, LTBP3, SNX15, CTAGE9, BBS2, SYNDIG1, ERP29, LAMP2, AP4M1, COPA, VPS26A,
ARRDC1, YWHAH, LOC107984156, TSNARE1, ARL5C, NEURL1B, SEL1L, GPLD1, STX5, STX12, ARF5, RAB6B, STX19, RAB6D, AKR1B10, CMTM6, TIMM44, SEC23IP, SCAMP5, CD74, ARRDC4, ABCA12, C17orf75, GSDMD, RAB28,
EHD1, PICK1, SNX17, TANGO6, CFAP73, GGA2, MON1A, COG7, RAB43, SLU7, SCAMP2, SNX9, STX17, SCG5, TMED7, TMED10, COPG1, ARHGEF2, PHAF1, SURF4, GRPEL1, DENND10, HSP90B1, SNX27, TVP23C-CDRT4,
CTAGE1, RAB14, RAB41, CHMP1A, FAM91A1, VPS33A, RAB34, SNX6, VPS35, SYS1, PAM16, RPGR, SCAMP1, CALCRL, GGA3, TBC1D13, SYNRG, DNAJC27, TMED2, GOLPH3, PREB, CD36, VPS29, RUFY1, SNX8,
RAMP2, RABL2A, USO1, SVBP, CHMP1B, PDIA4, KRT18, ABCG1, MYH9, ARL4D, IL10RA, NAPG, GOLGA4, TVP23A, ARL6IP5, VAMP2, APOB, SCAMP3, ARRDC3, CENPF, KIF3A, HIKESHI, VPS26B, RAB29, NAPSA,
TMED4, RAB32, RAB7A, NGFR, RABL3, RAB6A, COPZ1, STX4, CLU

Gene set: protein transport
The directed movement of proteins into, out of or within a cell, or between cells, by means of some agent such as a transporter or pore. (Gene Ontology, GO_0015031)
Link: http://amigo.geneontology.org/amigo/term/GO:0015031
